Organism: Saccharomyces cerevisiae S288C
Source: Alliance of Genome Resources disease annotations
Evidence codes: IEA electronic annotation

Associated genes (1):
- KIP2 (Kip2p): implicated via orthology, IEA based on CENPE (Hsa)

Disease: primary autosomal recessive microcephaly 13
A primary autosomal recessive microcephaly that has material basis in homozygous or compound heterozygous mutation in the CENPE gene on chromosome 4q24.
Identifier: DOID:0070283
Synonyms: CENPE-RELATED CONDITION; MCPH13
Parent terms: is a autosomal recessive primary microcephaly
